tretoquinol
Homo sapiens, DrugCentral

Targets (4):
- TBXA2R (thromboxane A2 receptor): pIC50 6.35; gpcr
- ADRB1 (adrenoceptor beta 1): pKi 8.27; gpcr
- ADRB3 (adrenoceptor beta 3): pEC50 7.51; gpcr
- ADRB2 (adrenoceptor beta 2): pKi 7.67; gpcr
